# znf148

Organism: Danio rerio
Source: FishEnrichr library GO Biological Process 2018
Set type: genes annotated to a Gene Ontology biological process

Genes (26):
- nfyba (nuclear transcription factor Y, beta a)
- sox4b (SRY-box transcription factor 4b)
- epas1a (endothelial PAS domain protein 1a)
- ldb2b (LIM domain binding 2b)
- pparda (peroxisome proliferator-activated receptor delta a)
- ldb1a (LIM domain binding 1a)
- rnf4 (ring finger protein 4)
- thrb (thyroid hormone receptor beta)
- asxl2 (ASXL transcriptional regulator 2)
- mafgb (MAF bZIP transcription factor Gb)
- si:ch211-165g14
- pdx1 (pancreatic and duodenal homeobox 1)
- taf1 (TAF1 RNA polymerase II, TATA box binding protein (TBP)-associated factor)
- mafga (MAF bZIP transcription factor G a)
- ppardb (peroxisome proliferator-activated receptor delta b)
- rbmx (RNA binding motif protein X-linked)
- pitx3 (paired-like homeodomain 3)
- taf2 (TAF2 RNA polymerase II, TATA box binding protein (TBP)-associated factor)
- taf9 (TAF9 RNA polymerase II, TATA box binding protein (TBP)-associated factor)
- nfybb (nuclear transcription factor Y, beta b)
- ldb2a (LIM domain binding 2a)
- hoxd3a (homeobox D3a)
- asxl1 (ASXL transcriptional regulator 1)
- nr5a1a (nuclear receptor subfamily 5, group A, member 1a)
- epas1b (endothelial PAS domain protein 1b)
- sox4a (SRY-box transcription factor 4a)
